CDK19 (cyclin dependent kinase 19)
Homo sapiens, KEA3, PhosphoNetworks.rawKSI library

Content: substrates found on protein microarrays (PhosphoNetworks)

Substrates (17):
- ANKRD1 (ankyrin repeat domain 1)
- CAMKK1 (calcium/calmodulin dependent protein kinase kinase 1)
- CD99L2 (CD99 molecule like 2)
- CSRP3 (cysteine and glycine rich protein 3)
- GNA12 (G protein subunit alpha 12)
- MAPK7 (mitogen-activated protein kinase 7)
- MATR3 (matrin 3)
- MLX (MAX dimerization protein MLX)
- MTA1 (metastasis associated 1)
- OTUD7B (OTU deubiquitinase 7B)
- PGM1 (phosphoglucomutase 1)
- PINX1 (PIN2 (TERF1) interacting telomerase inhibitor 1)
- POLR3D (RNA polymerase III subunit D)
- RBM17 (RNA binding motif protein 17)
- UHMK1 (U2AF homology motif kinase 1)
- ZNF599 (zinc finger protein 599)
- ZSCAN20 (zinc finger and SCAN domain containing 20)
